# constrictor dorsalis

Organism: Danio rerio
Source: Alliance of Genome Resources curated wild-type expression
Aspect: zebrafish anatomy

Dorsal subdivision of the putative mandibular muscle plate. Splits into the dilatator operculi and the levator arcus palatini.

Genes expressed here (5):
- en2a (engrailed homeobox 2a): (Pharyngula:Prim-15, immunohistochemistry) PMID:18338789; (Pharyngula:Prim-25, immunohistochemistry) PMID:18338789; 3 more
- en2b (engrailed homeobox 2b): (Larval:Protruding-mouth, immunohistochemistry) PMID:18338789
- myod1 (myogenic differentiation 1): (Hatching:Long-pec, RNA in situ) PMID:19409884; (Hatching:Long-pec, RNA in situ) PMID:17007832; 1 more
- myog (myogenin): (Hatching:Long-pec, RNA in situ) PMID:19409884
- tcf21 (transcription factor 21): (Pharyngula:Prim-25, RNA in situ) PMID:18338789

Identifier: ZFA:0007050
Synonyms: constrictors dorsalis
Parent terms: is a mandibular muscle
